# PLAGL2 (PLAG1 like zinc finger 2)

Organism: Homo sapiens
Source: ChEA3 tissue library, urinary
Content: genes co-expressed with the factor in samples of this tissue

Co-expressed genes (300):
GATAD2A, EDC3, SLC7A1, ENTREP3, PPRC1, NUP62, ACTMAP, HCFC1, SETD1A, CHERP, MIEF1, POM121C, POM121, PIP5K1A, MDC1, PLK1, NUP188, PRRC2A, CHAMP1, GTSE1, INCENP, BCORL1, FOXK2, RAVER1, TBP,
HASPIN, LARP1, ZNF473, GTF3C4, FOXRED2, GTPBP3, MED26, CPSF7, DNAAF5, SIMC1, UBIAD1, ZNF142, SF3B3, ZBTB39, BCOR, KHSRP, ELK1, HROB, EN2, ISL2, TAF5L, FOXM1, CASP2, ESPL1, ZBED4,
SF3A1, TMEM201, ISG20L2, ZNF687, YTHDF1, LSM12, E2F1, CDCA5, HNRNPUL1, MYBL2, DHX33, LRFN3, CRKL, UCK2, DCLRE1B, CABLES2, ZFP64, TWNK, DNMT1, ZIC2, PRR11, UBQLN4, SPEN, ZNF317, FANCE,
DLX2, TCOF1, E2F2, RNPS1, KCNC1, IGF2BP1, GEMIN4, TNPO2, TP73, UBAP2L, GRWD1, RAD54L, JPH1, SAP130, TENT4A, LMNB2, SRCAP, SRRD, PRPF8, CCDC97, MNX1, FBXO5, PRCC, TFDP1, LINC02693,
FOXG1, ZNF764, NAT10, KIF24, CDK5R1, HIC2, TAF4, AMH, DAXX, TPX2, ENTR1, HMGXB4, ZC3H18, GTPBP1, TICRR, NOC2L, SP9, CDT1, SIX4, KIF18B, PIGW, RP11-174O3.1, CDKN2A, NCAPH, ZBTB12,
WIZ, FOXO3B, PIP5KL1, UHRF1, STIL, CDCA8, SIN3A, BORA, CHAF1A, TP53TG5, DBF4B, DAZAP1, CENPO, ADNP2, CTPS1, OTX1, IPO9, CERS1, XRCC3, UBE2O, VAPB, NALF2, DOLPP1, OCRL, TONSL,
RHOQP1, NCAPD2, MAML1, INTS7, KIFC1, ATP1A3, ZNF282, CS, RBM15B, NCAPG2, DLX4, ORC1, RP11-424C20.2, NCDN, TIMELESS, WRAP73, ERCC6L, TTLL4, GINS1, CSNK1E, MED1, DDIAS, H2AX, PSME3, DTL,
NUP153, CDCA4, CCNF, NLE1, CAD, RCC1, TBC1D10B, PRDM13, SLC25A19, PAXIP1, SLAIN1, NCAPD3, ZC3H4, BRME1, NOLC1, SLC35F1, PITPNB, DLX1, PHF13, TCFL5, GGN, TTI1, STK35, IRAK1, BYSL,
C19orf47, VN1R81P, PELP1, POU4F1, AUNIP, E2F8, RBM12, CENPA, NUP50, ILF3, RAB39A, MAPK8IP2, PFAS, TARS2, AURKB, RBM14, CCNK, DPF1, NUMBL, URB2, PRRT4, POLR3A, MAP1S, ZNF777, ZNF212,
INPP5E, RP1-27O5.3, SMIM45, GATA4, WDR62, TXLNA, SIGMAR1, CKAP5, TRIM65, ZNF689, NKRF, NT5DC2, CCDC85C, KRI1, CSPG5, SUV39H1, XPO5, C22orf46P, PPM1E, LHX2, ARHGEF39, GNG13, KIF2C, NACC1, HCN2,
WASF1, SNRNP200, TAF5, C9orf40, FOXB1, AEN, ZBTB2, CNOT3, POLA2, AOC2, NOA1, FZD9, CEP85, WDR76, SNX18P7, SDE2, EIF4G1, AIRIM, WDR82, NSD2, E2F7, RUMY2, CELSR3, NKIRAS2, GDF1,
RFXAP, TRAF3, SMPD4, CDC7, TROAP, ZNF367, MAZ, CDC20, NDOR1, GMEB2, RP11-261C10.7, PAICS, TOB2P1, CBX2, DPYSL5, CEP72, NKX2-5, YARS1, CDK16, DHX37, ZNF318, NOM1, SKA3, YBX3, RPL14P1
